Organism: Schizosaccharomyces pombe
Source: PomBase single-locus phenotype annotations

Genes whose perturbation gives this phenotype (5):
- mbx2 (MADS-box transcription factor): mbx2+ (wild_type, Overexpression, transcript expression level) PMID:23236291
- gsf1 (protein gsf1): gsf1delta (deletion, transcript expression level) PMID:23236291
- cbf12 (DNA-binding transcription factor, CBF1/Su(H)/LAG-1 family Cbf12): cbf12+ (wild_type, Overexpression, transcript expression level) PMID:23236291
- zfs1 (zinc finger protein): zfs1delta (deletion, transcript expression level) PMID:22907753
- ppr10 (protein Ppr10): ppr10::KanMX6 (disruption, Null, quantitative PCR) PMID:27886462

Phenotype: increased level of cell surface glycoprotein gene mRNA during vegetative growth
A cell phenotype observed in the vegetative growth phase of the life cycle in which the amount of one or more cell surface glycoprotein mRNAs measured in a cell is higher than normal (i.e. higher than observed in wild-type cells). Cell surface glycoprotein gene mRNAs encode proteins that become glycosylated and are transported to the cell surface.
Identifier: FYPO:0005505
Synonyms: increased level of cell surface glycoprotein gene RNA during vegetative growth; increased level of cell surface glycoprotein gene transcripts during vegetative growth
Parent terms: is a increased RNA level during vegetative growth
